Compound: PD179825
Species: Homo sapiens
Database: Probes & Drugs

Targets (16):
- GABRA1 (gamma-aminobutyric acid type A receptor subunit alpha1): biochemical pActivity 6.15
- GABRA2 (gamma-aminobutyric acid type A receptor subunit alpha2): biochemical pActivity 6.15
- GABRA3 (gamma-aminobutyric acid type A receptor subunit alpha3): biochemical pActivity 6.15
- GABRA4 (gamma-aminobutyric acid type A receptor subunit alpha4): biochemical pActivity 6.15
- GABRA5 (gamma-aminobutyric acid type A receptor subunit alpha5): biochemical pActivity 6.15
- GABRA6 (gamma-aminobutyric acid type A receptor subunit alpha6): biochemical pActivity 6.15
- GABRB1 (gamma-aminobutyric acid type A receptor subunit beta1): biochemical pActivity 6.15
- GABRB2 (gamma-aminobutyric acid type A receptor subunit beta2): biochemical pActivity 6.15
- GABRB3 (gamma-aminobutyric acid type A receptor subunit beta3): biochemical pActivity 6.15
- GABRD (gamma-aminobutyric acid type A receptor subunit delta): biochemical pActivity 6.15
- GABRE (gamma-aminobutyric acid type A receptor subunit epsilon): biochemical pActivity 6.15
- GABRG1 (gamma-aminobutyric acid type A receptor subunit gamma1): biochemical pActivity 6.15
- GABRG2 (gamma-aminobutyric acid type A receptor subunit gamma2): biochemical pActivity 6.15
- GABRG3 (gamma-aminobutyric acid type A receptor subunit gamma3): biochemical pActivity 6.15
- GABRP (gamma-aminobutyric acid type A receptor subunit pi): biochemical pActivity 6.15
- GABRQ (gamma-aminobutyric acid type A receptor subunit theta): biochemical pActivity 6.15
